# GOBP_POSITIVE_REGULATION_OF_NUCLEOTIDE_BIOSYNTHETIC_PROCESS

Organism: Mus musculus
Source: MSigDB 2026.2.Mm, GO biological process

positive regulation of nucleotide biosynthetic process

Members (19):
- Hnf1a (HNF1 homeobox A)
- Pid1 (phosphotyrosine interaction domain containing 1)
- Adcy10 (adenylate cyclase 10)
- Adora2b (adenosine A2b receptor)
- Vcp (valosin containing protein)
- Ndufc2 (NADH:ubiquinone oxidoreductase subunit C2)
- Bcl2l1 (BCL2-like 1)
- Trem2 (triggering receptor expressed on myeloid cells 2)
- Eno1 (enolase 1, alpha non-neuron)
- Ppara (peroxisome proliferator activated receptor alpha)
- Prkn (parkin RBR E3 ubiquitin protein ligase)
- Tmsb4x (thymosin, beta 4, X chromosome)
- Tafazzin (tafazzin, phospholipid-lysophospholipid transacylase)
- Stat3 (signal transducer and activator of transcription 3)
- Il4 (interleukin 4)
- Guca1a (guanylate cyclase activator 1a (retina))
- Slc25a12 (solute carrier family 25 (mitochondrial carrier, Aralar), member 12)
- Map2k1 (mitogen-activated protein kinase kinase 1)
- Myc (Myc proto-oncogene, bHLH transcription factor)

Exact source: GO:0030810
